manganese ion transmembrane transport
Candida albicans SC5314, Gene Ontology annotations

A process in which a manganese ion is transported from one side of a membrane to the other by means of some agent such as a transporter or pore.

Identifier: GO:0071421
Synonyms: manganese ion membrane transport; transmembrane manganese transport
Parent terms: is a manganese ion transport; is a monoatomic cation transmembrane transport
Aspect: biological process
Evidence codes: IBA biological aspect of ancestor; IEA electronic annotation; IMP mutant phenotype

Genes annotated directly (5):
- GDT1 (putative ribosome biosynthesis protein): involved in, IBA
- PMR1 (Ca(2+)/Mn(2+)-transporting P-type ATPase): acts upstream of or within, IEA
- SMF11: acts upstream of or within, IMP PMID:41059713
- SMF12 (divalent metal ion transporter): acts upstream of or within, IMP PMID:41059713; IMP PMID:37363924; IEA
- SMF13: acts upstream of or within, IMP PMID:37363924
